Structure: B.alpapa
Species: Caenorhabditis elegans
Database: Alliance of Genome Resources curated wild-type expression
Description: post-embryonic cell of pedigree B.alpapa
Identifier: WBbt:0007058
Parent terms: is a post-embryonic cell

Genes expressed here (1):
- lin-29 (C2H2-type domain-containing protein;Zinc finger transcription factor lin-29): (Nematoda Life Stage, immunohistochemistry) PMID:9986728
